# nuclear mRNA surveillance (GO:0071028)

Organism: Caenorhabditis elegans
Source: WormEnrichr library Coexpression Predicted GO Biological Process 2018
Set type: genes predicted for the term from their co-expression with genes already linked to it

Genes (54):
aap-1, apc-1, aspm-1, bmk-1, C27H6.9, cep-1, cku-70, dcr-1, ddb-1, drh-3, dscc-1, E02H1.1, ego-1, elpc-3, elpc-4, eri-1, eri-5, F13B12.1, F40F8.11, F52C6.3, F56D2.2, fcd-2, fndc-1, got-2.1, gro-1,
gtf-2H2C, htp-3, mdt-20, mes-4, msh-2, mtcu-1, mtr-4, mus-81, nol-9, nop-1, npp-6, nrde-1, nse-4, pig-1, polq-1, prp-18, rad-50, rod-1, rrf-3, shq-1, sir-2.4, smg-3, smgl-2, spd-5, sut-6,
teg-4, toe-1, ZK1127.5, ztf-8
